resistance to chemicals: decreased (mevastatin)
Saccharomyces cerevisiae S288C, Saccharomyces Genome Database phenotype annotations

Parent terms: is a resistance to chemicals: decreased

Genes whose perturbation gives this phenotype (2):
- HMG1 (hydroxymethylglutaryl-CoA reductase (NADPH) HMG1): null, classical genetics PMID:3526336
- HMG2 (hydroxymethylglutaryl-CoA reductase (NADPH) HMG2): null, classical genetics PMID:3526336
